Regulator: HIF1A (hypoxia inducible factor 1 subunit alpha)
Species: Homo sapiens
Database: RegNetwork

Targets (176):
ABCB1, ACE, ACE2, ADM, AGTR1, ALAS2, ALDOA, ALOX5AP, APEX1, AR, ARNT, ARNT2, ASS1, B4GALT1, BAX, BHLHE40, BHLHE41, BID, BMAL1, BNIP3, CA9, CCL16, CCN2, CCND1, CCR7,
CDH1, CDH13, CDKN1A, CDKN1B, CDKN2A, CITED2, COPS5, CREBBP, CSNK2A1, CTNNB1, CUL2, CXCL12, CXCR4, CYP2B6, DAP3, DDIT4L, E2F3, EDN1, EDN2, EDNRB, EGLN1, EGLN2, EGLN3, ELOB, ELOC,
ENO1, EP300, EPO, EPX, ERCC2, ERRFI1, ESR1, F3, FAM162A, FGF2, FLT1, GAPDH, GBE1, GCK, GPX3, HBEGF, HDAC1, HIF1A, HIF1AN, HIF3A, HIGD1AP1, HK1, HK2, HMOX1, HOOK1,
HOOK2, HSP90AA1, ID2, IGFBP1, ITGB2, JUN, KCNA4, KCNA5, KDR, KIF2A, KLK3, LDHA, LEP, LINC01140, LOX, MAP4K2, MAPK3, MAX, MDK, MDM2, MET, MICA, MIF, MMP2, MTA1,
MTOR, MUC1, MUC3A, NAA10, NAA11, NCOA1, NCOA2, NDN, NOS2, NR3C1, NR4A1, NT5E, OS9, P4HTM, PDGFB, PER1, PFKFB1, PFKFB2, PFKFB3, PFKFB4, PFKL, PGF, PGK1, PIK3CA, PLAU,
PLIN2, PLSCR4, PPARA, PPP1R3C, PPT1, PSEN2, PSMA7, PTGES, RBX1, RECK, RORA, RWDD3, SDHB, SEPTIN9, SERPINE1, SETD2, SLC29A1, SLC2A1, SOCS1, SP1, SSX4, STAT3, TAC4, TERT, TF,
TFF3, TFRC, TGFA, TGFB1, TGFB2, TGFB3, TIMP1, TIMP2, TLR2, TLR6, TP53, TSGA10, TUBB3, TUFT1, TWIST1, TWIST2, VEGFA, VEGFB, VEGFC, VEGFD, VHL, VHLL, VIM, WASF3, XPC,
ZNF217
